# signaling receptor complex

Organism: Xenopus tropicalis
Source: Gene Ontology annotations
Aspect: cellular component
Evidence codes: IBA biological aspect of ancestor; IEA electronic annotation

Any protein complex that binds a signaling molecule such as a hormone, neurotransmitter, molecular pattern recognition receptor (PAMPs and DAMPS), or an intracellular messenger to initiate a change in cell function.

Genes annotated directly: part of, IEA (4):
notch2, tgfbr2l, traf2, lrp2

Genes annotated directly: part of, IBA (87):
- ror2 (receptor tyrosine kinase like orphan receptor 2)
- kctd8 (potassium channel tetramerization domain containing 8)
- kctd12 (potassium channel tetramerization domain containing 12)
- alk (ALK receptor tyrosine kinase)
- flt4 (fms related tyrosine kinase 4)
- ros1 (ROS proto-oncogene 1, receptor tyrosine kinase)
- ddr2 (discoidin domain receptor tyrosine kinase 2)
- lifr (LIF receptor subunit alpha)
- styk1 (serine/threonine/tyrosine kinase 1)
- gfral (GDNF family receptor alpha like)
- ror1 (receptor tyrosine kinase-like orphan receptor 1)
- ltk (leukocyte receptor tyrosine kinase)
- amhr2 (anti-Mullerian hormone receptor type II)
- flt3 (fms related tyrosine kinase 3)
- il11ra (interleukin 11 receptor subunit alpha)
- erbb3 (erb-b2 receptor tyrosine kinase 3)
- ramp1 (receptor (G protein-coupled) activity modifying protein 1)
- gprc5cl2 (G protein-coupled receptor class C group 5 member C like gene 2)
- kdr (kinase insert domain receptor)
- erbb2 (erb-b2 receptor tyrosine kinase 2)
- ptprq (protein tyrosine phosphatase receptor type Q)
- ntrk1 (neurotrophic receptor tyrosine kinase 1)
- gprc5b (G protein-coupled receptor, class C, group 5, member B)
- mertk (MER proto-oncogene, tyrosine kinase)
- kdrl (kinase insert domain receptor like)
- gfra2 (GDNF family receptor alpha 2)
- tlr2 (toll like receptor 2)
- fgfr4 (fibroblast growth factor receptor 4)
- axl (AXL receptor tyrosine kinase)
- osmr (oncostatin M receptor)
- LOC100485927 (toll-like receptor 2 type-2)
- LOC101734942 (receptor-type tyrosine-protein phosphatase beta-like)
- ret (ret proto-oncogene)
- ramp2 (receptor activity modifying protein 2)
- kit (KIT proto-oncogene receptor tyrosine kinase)
- fgfr2 (fibroblast growth factor receptor 2)
- lrp1 (LDL receptor related protein 1)
- ddr2l (discoidin domain receptor tyrosine kinase 2 like)
- crlf1 (cytokine receptor-like factor 1)
- XB5906919 (provisional ortholog of methylcrotonoyl-CoA carboxylase 2)
- notch1 (notch 1 receptor)
- p2rx2 (purinergic receptor P2X, ligand gated ion channel, 2)
- gfra3 (GDNF family receptor alpha 3)
- LOC116412185 (tyrosine-protein kinase STYK1-like)
- gfra4 (GDNF family receptor alpha 4)
- ntrk3 (neurotrophic receptor tyrosine kinase 3)
- XB5843935 (provisional ortholog of potassium channel tetramerization domain containing 12)
- srms.2 (tyrosine-protein kinase Srms gene 2)
- gpr37l1 (G protein-coupled receptor 37 like 1)
- fgfr3 (fibroblast growth factor receptor 3 (achondroplasia, thanatophoric dwarfism))
- abcg8 (ATP binding cassette subfamily G member 8)
- LOC100491133 (tyrosine-protein kinase SRK3)
- bmpr2 (bone morphogenetic protein receptor type II)
- ryk (receptor like tyrosine kinase)
- kctd16 (potassium channel tetramerization domain containing 16)
- amn (amnion associated transmembrane protein)
- pdgfra (platelet derived growth factor receptor alpha)
- bmpr1b (bone morphogenetic protein receptor type 1B)
- gprc5cl1 (G protein-coupled receptor class C group 5 member C like gene 1)
- gpr37 (G protein-coupled receptor 37 (endothelin receptor type B-like))
- gprc5a (G protein-coupled receptor, class C, group 5, member A)
- gpr160 (G protein-coupled receptor 160)
- egfr (epidermal growth factor receptor)
- tek (TEK receptor tyrosine kinase)
- prlr (prolactin receptor)
- gpr61 (G protein-coupled receptor 61)
- il6st (interleukin 6 cytokine family signal transducer)
- pdgfrb (platelet-derived growth factor receptor, beta polypeptide)
- musk (muscle associated receptor tyrosine kinase)
- bmpr1a (bone morphogenetic protein receptor type 1A)
- lrp4 (LDL receptor related protein 4)
- ptprb (protein tyrosine phosphatase, receptor type B)
- met (MET proto-oncogene, receptor tyrosine kinase)
- tyro3 (TYRO3 protein tyrosine kinase)
- fgfr1 (fibroblast growth factor receptor 1)
- pla2r1 (phospholipase A2 receptor 1)
- tnfrsf1a (TNF receptor superfamily member 1A)
- ddr1 (discoidin domain receptor tyrosine kinase 1)
- erbb4 (erb-b2 receptor tyrosine kinase 4)
- csf3r (colony stimulating factor 3 receptor)
- gfra1 (GDNF family receptor alpha 1)
- LOC101732940
- csf1r (colony stimulating factor 1 receptor)
- LOC100489151 (G-protein coupled receptor 61)
- ntrk2 (neurotrophic receptor tyrosine kinase 2)
- cntfr (ciliary neurotrophic factor receptor)
- tie1 (tyrosine kinase with immunoglobulin like and EGF like domains 1)

Further genes annotated to more specific terms (132):
abhd6, acvr1, acvr1b, acvr1c, acvr2a, acvr2b, acvrl1, ahr, ahrr, arnt, arnt2, bmal1, bmal2, cacng2, cacng3, cacng4, cacng5, cacng7, cacng8, cd247, cd3e, cd3g, cd40, cd44, cd79a,
cd79b, cep170, chrna1, chrna4, chrna5, chrna6, chrna7, chrna9, chrnb1, chrnb2, chrnb3, chrnb4, chrnd, chrne, chrng, gabbr1, gabbr2, gabra1, gabra2, gabra3, gabra5, gabra6, gabrb1, gabrb2, gabrb3,
gabrd, gabrg2, gabrg3, gabrp, gabrr1, gabrr3, gpr156, gria1, gria2, gria3, gria4, grid1, grid2, grik1, grik2, grik3, grik4, grik5, grik5l, grin1, grin2a, grin2b, grin2c, grin2d, igf1r,
insr, insrr, itga1, itga10, itga11, itga2, itga2b, itga2b.2, itga3, itga4, itga5, itga6, itga7, itga8, itga9, itgad, itgae, itgal, itgav, itgax, itgb1, itgb2, itgb3, itgb4, itgb5,
itgb6, itgb7, itgb8, itgbl1, LOC100486148, LOC100487782, LOC100490720, LOC100496398, LOC101732933, LOC101735096, LOC101735178, LOC116407803, LOC116408860, LOC116409470, LOC116410948, plxna1, plxna2, plxna4, plxnb1, plxnb2, plxnb3, plxnc1, plxnd1, shisa6, shisa8,
shisa9, tgfbr1, tgfbr2, tradd, vwc2, vwc2l, vwc2l.2

Identifier: GO:0043235
Parent terms: is a protein-containing complex
Child terms with annotated genes: semaphorin receptor complex (8); tumor necrosis factor receptor superfamily complex (1); aryl hydrocarbon receptor complex (7); macrophage migration inhibitory factor receptor complex (1); lipopolysaccharide receptor complex (1); plasma membrane signaling receptor complex (96); GABA receptor complex (19)
